Organism: Homo sapiens
Source: DSigDB
Evidence: kinase inhibitor profiling, MRC panel

Targets (5):
- DYRK1A (dual specificity tyrosine phosphorylation regulated kinase 1A): 4.0% of control activity at 10.00uM
- GSK3B (glycogen synthase kinase 3 beta): -3.0% of control activity at 10.00uM
- HIPK2 (homeodomain interacting protein kinase 2): 14.0% of control activity at 10.00uM
- MAPK15 (mitogen-activated protein kinase 15): 0.0% of control activity at 10.00uM
- SRPK1 (SRSF protein kinase 1): 12.0% of control activity at 10.00uM

Compound: SB-216763
